# autosomal recessive osteopetrosis

Organism: Homo sapiens
Source: GenCC gene-disease validity submissions

Genes (5):
- CLCN7 (Cl-/H+ antiporter 7): supportive (autosomal recessive, Orphanet) PMID:20301306 PMID:20424301
- OSTM1 (osteoclastogenesis associated transmembrane protein 1): supportive (autosomal recessive, Orphanet) PMID:15177004
- SNX10 (sorting nexin 10): supportive (autosomal recessive, Orphanet) PMID:22499339 PMID:23877423
- TCIRG1 (T cell immune regulator 1, ATPase H+ transporting V0 subunit a3): definitive (autosomal recessive, Myriad Women's Health); supportive (autosomal recessive, Orphanet) PMID:15300850 PMID:20424301
- TNFSF11 (TNF superfamily member 11): supportive (autosomal recessive, Orphanet) PMID:17632511 PMID:23877423

Identifier: MONDO:0019026
